Transcription factor: MNT (MAX network transcriptional repressor)
Species: Homo sapiens
Database: ChEA3 tissue library, endocrine glands
Content: genes co-expressed with the factor in samples of this tissue

Co-expressed genes (300):
IPO5P1, EBPL, SERHL2, SAA2, IL21R, RFX4, RP11-96C23.11, CHRNA5, TRIM72, ZNF529, NMNAT1, ALKBH6, IQANK1, BCORP1, ING5, RP11-69H7.2, ZNF718, KCNG1, SPDYE18, HAS2, PRPF31, SLC25A51P1, ASB16, SNF8, SMCP,
IQCF4P, SULT1A3, RP11-434D12.1, SLC36A3, ATP8A2P1, OR5AH1P, RP11-513O17.1, OR6M3P, TRAJ54, MYH1, OR5AK2, RP11-51O6.1, CYP4A26P, CCDC197, AC019109.1, TPTE2P2, RP11-440I14.4, AC003958.1, KRT41P, PPIL3, OR7E101P, BMS1P1, SNX11, RP11-746M1.2, DES,
DLGAP2, AKAP4, RPSAP65, RP11-408E5.4, SCIMP, MEI4, ATXN3L, WNK4, RP11-291L22.9, CFAP300, ISCA1P1, OR10G2, PRAMEF31P, MGAM2, RP11-928F19.3, PGAM2, PTH2, L3MBTL2, CTC-281F24.3, IDSP1, PDE4DIPP4, IGHVII-23-1, RP11-368M16.7, RBMY1A1, LY6L,
MYOT, MYLK4, RNASE12, CTD-2302A16.2, AC069542.1, AC010086.1, RP11-574E24.3, LRCH3, SLC25A24P2, RP11-231I13.2, AC005042.3, SLC25A51, RP11-672F9.1, CHST4, VN1R33P, GS1-600G8.4, FGFR3P5, RP11-50E11.2, OR5AC4P, NOS2P4, RP11-553K23.2, RP11-131M6.1, CHFR, SLC16A12, MYOD1,
SYNJ2BP-COX16, ZFP90, PCBP2, RP11-645C24.4, ZNF587, RP11-96A1.4, RP11-403I13.9, CABP2, RAD52, NIFKP4, ANG, FRG2KP, CHRND, SUGT1P1, PPP1R2P2, TRAJ53, ADAM5, MPV17L, RP11-96L14.8, MBL3P, MMP12, GNB5, MT1XP1, FAM90A26, CADM3,
PRR23C, TIRAP, GRIP2, LDC1P, RNASE11, MBL1P, GFOD3P, TMEM231, TUBA3C, RP11-111F5.5, RP11-307F22.2, PFN1P4, ENPP7P3, PFN1P10, AC005041.11, MISFA, CEP89, OR7E156P, RP11-265D19.6, CTB-161M19.2, RP11-157L3.6, TMEM202, RP11-215A19.2, CAPN3, CYP4F25P,
CETN1, DNAJB8, AL450992.6, AC098826.5, HEMGN, POTEA, RP11-98L5.5, BRINP3, EMG1, GS1-259H13.13, SLX1B, TEX101, TEX12, H3-4, UGT2B17, PARP4P3, AC090774.2, ADAM7, GRIFIN, RP1-172N19.1, KRT77, CCDC179, RP11-23J9.6, SYNM, AC096579.13,
C5AR1, RP11-794P6.2, TP53TG3, XXBAC-BPG32J3.20, FGF7P2, GCSHP5, RP11-402G3.5, CXorf51B, RP11-322N21.2, DUXAP4, RP11-402G3.3, BMS1P21, RP5-937E21.8, CLDN34, PHF24, PPP1R2B, RP11-369J21.13, DEFB109A, HSFY2, RP11-249L12.1, CLEC12B, NBPF5P, ANKRD62P1, SLC25A24P1, DEFB109D,
IL21, RP11-15B24.3, OFD1P6Y, RP11-986G18.3, AP005242.1, TDH, RP11-303G3.6, C5orf67, SAA2-SAA4, FAM236A, ZNF705A, TIAL1, RNF186, RP11-343C2.7, TYW2, RP11-104H15.12, RP11-506K19.1, RP11-141C7.5, PPP1R2P1, DEFB109B, RP11-84A14.6, OR10AB1P, CR848007.2, XX-FW81066F1.2, GREP1,
TTC4P1, RP11-73B2.6, PGBD4P3, RNY4P13, BOD1L2, BMS1P3, C16orf82, DEFB131A, RP11-382B18.5, EPN1, CD99P1, CH17-472G23.1, RP11-23J9.7, RP5-905H7.10, RP11-353N4.5, DDN, SRD5A3, TRBV27, BP-2171C21.2, BCLAF3, ANTXRL, OR5H8, OR10R3P, ADH4, CALML3,
IQCF5, RP11-1223D19.2, CTD-2547E10.6, ANTXRLP1, TRGV2, MRPL35P3, TUBA3D, RNASE4, ZNRF2P2, RP11-322E11.6, CTD-2285G11.1, TRGV3, CTD-2313N18.7, DNAAF4, AC090958.5, CTC-457E21.10, TSSK1B, CD27, ANOS2P, OR10R2, CFAP99, RP11-236F9.2, IFITM4P, NOS2P2, MT1DP,
TEX21P, FFAR2, RP11-495P10.10, RP11-702H23.2, RP11-474N8.9, RP11-206L10.8, RP11-403I13.4, AC103563.4, SLC9A4, MT1X, NBPF4, RP11-481L19.3, KIZ, CATSPERZ, RP11-1277A3.2, NUP210P3, ENPP7P4, ZNF596, AGAP9, SPATA31D4, SCAMP1, RPL23AP1, RP11-100G15.10, IFNG, AC073464.11
